Organism: Rattus norvegicus
Source: Gene Ontology annotations
Aspect: molecular function
Evidence codes: IEA electronic annotation; ISO sequence orthology

Genes annotated directly (1):
- Rft1: enables, IEA; ISO

GO term: glycolipid floppase activity
Catalysis of the movement of a glycolipid from the cytosolic to the exoplasmic leaflet of a membrane, using energy from the hydrolysis of ATP.
Identifier: GO:0034202
Synonyms: glycolipid floppase activity (cytosolic to exoplasmic leaflet)
Parent terms: is a floppase activity
